Set: ogt
Species: Homo sapiens
Database: Harmonizome dataset GeneRIF Biological Term Annotations
Description: O-linked N-acetylglucosamine (GlcNAc) transferase. This gene encodes a glycosyltransferase that catalyzes the addition of a single N-acetylglucosamine in O-glycosidic linkage to serine or threonine residues. Since both phosphorylation and glycosylation compete for similar serine or threonine residues, the two processes may compete for sites, or they may alter the substrate specificity of nearby sites by steric or electrostatic effects. The protein contains multiple tetratricopeptide repeats that are required for optimal recognition of substrates. Alternatively spliced transcript variants encoding distinct isoforms have been found for this gene. [provided by RefSeq, Oct 2009] (NCBI Entrez Gene Database, 8473)
Set type: biological term
Association: gene-biological term associations from literature-supported statements describing functions of genes
Measurement: association by literature curation

Genes (15):
CDK1, MYC, OGT, FOXM1, HCFC1, EZH2, TET3, TRAK1, TET2, OGA, MAPT, NEWENTRY, GHRL, BMAL1, CLOCK
